GO term: eisosome assembly
Species: Saccharomyces cerevisiae S288C
Database: Gene Ontology annotations
Description: The aggregation, arrangement and bonding together of a set of components to form an eisosome, a cell part that is composed of the eisosome membrane and eisosome filaments. The eisosome membrane, also called the MCC domain, is a furrow-like plasma membrane sub-domain with associated integral transmembrane proteins. The eisosome filaments form a scaffolding lattice on the cytoplasmic face of the membrane.
Identifier: GO:0070941
Parent terms: is a cellular component assembly
Aspect: biological process
Evidence codes: IBA biological aspect of ancestor; IEA electronic annotation; IGI genetic interaction; IMP mutant phenotype

Genes annotated directly (10):
- EIS1 (Eis1p): involved in, IMP PMID:20526336; IBA
- FHN1 (Fhn1p): involved in, IBA
- LSP1 (lipid-binding protein LSP1): involved in, IMP PMID:36601791; IBA; IEA
- NCE102 (Nce102p): acts upstream of or within, IMP (happens during cell quiescence) PMID:38096056 | involved in, IMP PMID:19564405; IBA
- PIL1 (lipid-binding protein PIL1): involved in, IMP PMID:18296441; IMP PMID:19037108; IBA; IEA
- SEG1 (Seg1p): involved in, IMP PMID:22869600
- SLM1 (phosphatidylinositol 4,5-bisphosphate-binding protein): involved in, IGI with SLM2 PMID:21451250; IEA
- SLM2 (phosphatidylinositol 4,5-bisphosphate-binding protein): involved in, IGI with SLM1 PMID:21451250; IEA
- YPK1 (serine/threonine protein kinase YPK1): involved in, IGI with YPK2 PMID:18296441
- YPK2 (putative protein kinase YPK2): involved in, IGI with YPK1 PMID:18296441
